GO term: cell-cell signaling
Species: Mus musculus
Database: Gene Ontology annotations
Description: Any process that mediates the transfer of information from one cell to another. This process includes signal transduction in the receiving cell and, where applicable, release of a ligand and any processes that actively facilitate its transport and presentation to the receiving cell. Examples include signaling via soluble ligands, via cell adhesion molecules and via gap junctions.
Identifier: GO:0007267
Synonyms: cell-cell signalling
Parent terms: is a cell communication; is a signaling
Child terms with annotated genes: mesodermal-endodermal cell signaling (1); endodermal-mesodermal cell signaling (1); gamma-aminobutyric acid signaling pathway (34); visceral mesoderm-endoderm interaction involved in midgut development (1); ectoderm and mesoderm interaction (1); cerebellar Purkinje cell-granule cell precursor cell signaling (2); signal release (208); autocrine signaling (11); paracrine signaling (6); endocrine signaling (1); cell-cell signaling involved in cell fate commitment (3); mesenchymal-epithelial cell signaling (12); epithelial-mesenchymal cell signaling (5); epiblast cell-extraembryonic ectoderm cell signaling (1); c-di-GMP signaling (2); Purkinje myocyte to ventricular cardiac muscle cell signaling (4); synaptic signaling (453); glial cell-neuron signaling (4); neuron-glial cell signaling (5)
Aspect: biological process
Further genes annotated only to more specific terms: 602
Evidence codes: IBA biological aspect of ancestor; IDA direct assay; IEA electronic annotation; IGI genetic interaction; IMP mutant phenotype; ISA sequence alignment; ISO sequence orthology; ISS sequence or structural similarity; TAS traceable author statement

Genes annotated directly (58):
- Wnt11 (WNT family member 11): acts upstream of or within, TAS PMID:9889131
- Shh (sonic hedgehog signaling molecule): acts upstream of or within, IMP (occurs in palatal shelf epithelium) PMID:15199404; IMP (occurs in palatal shelf mesenchyme) PMID:15199404; IMP (occurs in 1st branchial arch) PMID:16492970 | involved in, IEA
- Fzd2 (frizzled class receptor 2): acts upstream of or within, IDA (occurs in stomach mesenchyme) PMID:15809042; IDA (occurs in stomach epithelium) PMID:15809042
- Gata1 (GATA binding protein 1): acts upstream of or within, IMP (occurs in femur) PMID:15005853
- Fgfr2 (fibroblast growth factor receptor 2): acts upstream of or within, IMP (occurs in palatal shelf epithelium) PMID:15199404; IMP (occurs in palatal shelf mesenchyme) PMID:15199404
- Nfe2 (nuclear factor, erythroid derived 2): acts upstream of or within, IMP PMID:15005853
- Wnt10b (WNT family member 10B): acts upstream of or within, TAS PMID:9889131
- Fgf10 (fibroblast growth factor 10): acts upstream of or within, IMP (occurs in palatal shelf epithelium) PMID:15199404; IMP (occurs in palatal shelf mesenchyme) PMID:15199404; IDA (occurs in left lung rudiment mesenchyme) PMID:9428423; IDA (occurs in left lung rudiment epithelium) PMID:9428423; 2 more
- Wnt3a (WNT family member 3A): acts upstream of or within, TAS PMID:9889131
- Bcas3 (BCAS3 microtubule associated cell migration factor): involved in, IMP PMID:22300583
- Gja1 (gap junction protein, alpha 1): acts upstream of or within, IDA PMID:11397787 | involved in, IEA; IBA; ISO
- Hoxa5 (homeobox A5): acts upstream of or within, IMP (part of mammary gland development) PMID:16607641
- Gja4 (gap junction protein, alpha 4): involved in, IBA; ISO
- Ereg (epiregulin): involved in, ISS; IEA; ISO
- Stab1 (stabilin 1): involved in, ISS; ISO
- Wnt9b (WNT family member 9B): acts upstream of or within, TAS PMID:9889131
- Gjc1 (gap junction protein, gamma 1): acts upstream of or within, IMP PMID:15659592 | involved in, IBA; ISO
- Wnt1 (WNT family member 1): acts upstream of or within, TAS PMID:9889131 | involved in, IDA PMID:10557084
- Lhx5 (LIM homeobox protein 5): acts upstream of or within, IGI with Lhx1 (occurs in cerebellum) PMID:17664423
- Gjc3 (gap junction protein, gamma 3): acts upstream of or within, ISA PMID:11501764 | involved in, IBA
- Wnt8b (WNT family member 8B): acts upstream of or within, TAS PMID:9889131
- Wnt7a (WNT family member 7A): acts upstream of or within, TAS PMID:9889131
- Cxcl13 (C-X-C motif chemokine ligand 13): involved in, ISS; ISO
- Ccl5 (C-C motif chemokine ligand 5): involved in, ISS; IEA; ISO
- Wnt3 (WNT family member 3): acts upstream of or within, TAS PMID:9889131
- Wnt10a (WNT family member 10A): acts upstream of or within, TAS PMID:9889131
- Wnt6 (WNT family member 6): acts upstream of or within, TAS PMID:9889131
- Wnt2b (wingless-type MMTV integration siteWNT): acts upstream of or within, TAS PMID:9889131
- Panx2 (pannexin 2): involved in, IBA; ISO; IEA
- Wnt4 (WNT family member 4): acts upstream of or within, TAS PMID:9889131
- Wnt5a (WNT family member 5A): acts upstream of or within, TAS PMID:9889131
- Gpsm2 (G-protein signalling modulator 2 (AGS3-like, C. elegans)): acts upstream of or within, IGI with Frmpd1 (occurs in rod bipolar cell; happens during response to light intensity) PMID:36180221
- Fzd1 (frizzled class receptor 1): acts upstream of or within, IDA (occurs in stomach mesenchyme) PMID:15809042; IDA (occurs in stomach epithelium) PMID:15809042 | involved in, IEA; ISO
- Itsn2 (intersectin 2): acts upstream of or within, IMP PMID:31718706
- Tbx5 (T-box 5): acts upstream of positive effect, IGI with Scn5a (occurs in His-Purkinje system; part of bundle of His cell to Purkinje myocyte communication by electrical coupling) PMID:22728936 | involved in, ISS; IEA; ISO
- Gjc2 (gap junction protein, gamma 2): acts upstream of or within, IDA PMID:11160382 | involved in, IBA
- Itsn1 (intersectin 1 (SH3 domain protein 1A)): acts upstream of or within, IMP PMID:31718706
- Dll1 (delta like canonical Notch ligand 1): acts upstream of or within, IDA PMID:16621992
- Bhlha15 (basic helix-loop-helix family, member a15): acts upstream of or within, IMP (occurs in pancreas) PMID:12829745
- Lhx1 (LIM homeobox protein 1): acts upstream of or within, IGI with Lhx5 (occurs in cerebellum) PMID:17664423
- Frmpd1 (FERM and PDZ domain containing 1): acts upstream of or within, IGI with Gpsm2 (occurs in rod bipolar cell; happens during response to light intensity) PMID:36180221
- Wnt5b (WNT family member 5B): acts upstream of or within, TAS PMID:9889131
- Gjd2 (gap junction protein, delta 2): acts upstream of or within, IMP PMID:15659592 | involved in, IBA
- Thy1 (thymus cell antigen 1, theta): acts upstream of or within positive effect, ISO | involved in, IDA PMID:22479590
- Barx1 (BarH-like homeobox 1): acts upstream of or within, IGI with Fzd1 (occurs in stomach mesenchyme) PMID:15809042; IGI with Fzd1 (occurs in stomach epithelium) PMID:15809042; IMP (occurs in stomach mesenchyme) PMID:15809042; IMP (occurs in stomach epithelium) PMID:15809042
- Gja8 (gap junction protein, alpha 8): involved in, IBA; ISO
- Panx1 (pannexin 1): involved in, IBA; ISO; IEA
- Fgfbp1 (fibroblast growth factor binding protein 1): involved in, IBA; ISO
- Gata4 (GATA binding protein 4): acts upstream of or within, IMP (occurs in stomach mesenchyme) PMID:16127717; IMP (occurs in stomach epithelium) PMID:16127717
- Gjb4 (gap junction protein, beta 4): involved in, IDA PMID:15692151; IBA
- Grem1 (gremlin 1, DAN family BMP antagonist): acts upstream of or within, IMP (occurs in limb) PMID:15201225; IMP (occurs in metanephros) PMID:15201225
- Ccl3 (C-C motif chemokine ligand 3): involved in, ISS
- Panx3 (pannexin 3): involved in, IBA; ISO; IEA
- Pomc (pro-opiomelanocortin-alpha): involved in, ISS; IBA; IEA; ISO
- Gjb2 (gap junction protein, beta 2): involved in, IDA PMID:15692151; IBA
- Pth (parathyroid hormone): involved in, ISO; IEA
- Lrp5 (low density lipoprotein receptor-related protein 5): acts upstream of or within, IMP (part of mammary gland development) PMID:16973609
- Fgf9 (fibroblast growth factor 9): acts upstream of or within, IMP (occurs in inner ear vestibular component) PMID:15328018

Genes annotated directly: involved in, ISO (5):
- Aimp1 (aminoacyl tRNA synthetase complex-interacting multifunctional protein 1)
- Ccl8 (C-C motif chemokine ligand 8)
- Ccr1 (C-C motif chemokine receptor 1)
- Ccr1l1 (C-C motif chemokine receptor 1 like 1)
- Fgfr3 (fibroblast growth factor receptor 3)

Genes annotated directly: involved in, IBA (16):
Gje1, Adra1a, Gjd3, Adra1b, Gjb5, Fgfbp3, Gja3, Gjb6, Gja5, Gjd4, Gja6, Fjx1, Gja10, Gjb3, Adra1d, Gjb1

Genes annotated directly: involved in, IEA; ISO (5):
- Ccr5 (C-C motif chemokine receptor 5)
- Edn1 (endothelin 1)
- Gpnmb (glycoprotein (transmembrane) nmb)
- Pkp2 (plakophilin 2)
- Wnt2 (WNT family member 2)

Genes annotated directly: involved in, IEA (4):
- Dhh (desert hedgehog)
- Efnb3 (ephrin B3)
- Ihh (Indian hedgehog)
- Sh2d1a (SH2 domain containing 1A)
